# centromeric DNA binding

Organism: Danio rerio
Source: Gene Ontology annotations
Aspect: molecular function
Evidence codes: IBA biological aspect of ancestor; IEA electronic annotation

Binding to a centromere, a region of chromosome where the spindle fibers attach during mitosis and meiosis.

Genes annotated directly (2):
- mlh3 (mutL homolog 3 (E. coli)): enables, IBA
- si:ch211-161h7.4 (si:ch211-161h7.4): enables, IEA; IBA

Identifier: GO:0019237
Synonyms: centromere binding
Parent terms: is a sequence-specific double-stranded DNA binding
